# hydroperoxy icosatetraenoate dehydratase activity

Organism: Homo sapiens
Source: Gene Ontology annotations
Aspect: molecular function
Evidence codes: EXP inferred from experiment; IDA direct assay; IEA electronic annotation

A hydroperoxy icosatetraenoate = an oxoicosatetraenoate + H2O.

Genes annotated directly (3):
- PTGIS (prostaglandin I2 synthase): enables, EXP PMID:17459323; IEA
- TBXAS1 (thromboxane A synthase 1): enables, IDA PMID:17459323; IEA
- ALOXE3 (arachidonate epidermal lipoxygenase 3): enables, EXP PMID:12881489; IEA

Genes annotated directly: enables, IEA (5):
CYP1A2 ALOX15 CYP2S1 CYP1B1 CYP1A1

Identifier: GO:0106256
Parent terms: is a hydro-lyase activity
